Transcription factor: hkb (huckebein)
Species: Drosophila melanogaster
Database: TFLink, small-scale evidence

Targets (3):
- en (engrailed): electrophoretic mobility shift assay [REDfly]; PMID 16155187, 20965965
- salm (spalt major): DNase I footprinting,inferred by curator [ORegAnno,REDfly]; PMID 20965965, 9376314, 26578589
- Ubx (Ultrabithorax): electrophoretic mobility shift assay [REDfly]; PMID 16155187, 20965965
